# 6-pyruvoyltetrahydropterin synthase activity

Organism: Drosophila melanogaster
Source: Gene Ontology annotations
Aspect: molecular function
Evidence codes: IBA biological aspect of ancestor; IDA direct assay; IEA electronic annotation; IMP mutant phenotype

Catalysis of the reaction: 7,8-dihydroneopterin 3'-triphosphate = 6-pyruvoyl-5,6,7,8-tetrahydropterin + H+ + triphosphate.

Genes annotated directly (1):
- pr (purple): enables, IDA PMID:2110003; IMP PMID:412253; IEA; IBA

Identifier: GO:0003874
Parent terms: is a carbon-oxygen lyase activity, acting on phosphates
